Organism: Homo sapiens
Source: Harmonizome dataset GO Biological Process Annotations
Set type: biological process
Association: gene-biological process associations from curated gene annotations
Measurement: association by literature curation

Genes (86):
- UBE2S (ubiquitin conjugating enzyme E2 S)
- BTRC (beta-transducin repeat containing E3 ubiquitin protein ligase)
- CUL1 (cullin 1)
- ANAPC2 (anaphase promoting complex subunit 2)
- PSMA4 (proteasome 20S subunit alpha 4)
- PSMC2 (proteasome 26S subunit, ATPase 2)
- ARRDC3 (arrestin domain containing 3)
- PSMA8 (proteasome 20S subunit alpha 8)
- MAGEC2 (MAGE family member C2)
- PSMD8 (proteasome 26S subunit, non-ATPase 8)
- FBXO5 (F-box protein 5)
- UBE2D1 (ubiquitin conjugating enzyme E2 D1)
- PSMD5 (proteasome 26S subunit, non-ATPase 5)
- ANAPC10 (anaphase promoting complex subunit 10)
- PSMB6 (proteasome 20S subunit beta 6)
- PSMD3 (proteasome 26S subunit, non-ATPase 3)
- PSMB7 (proteasome 20S subunit beta 7)
- UBC (ubiquitin C)
- ANAPC11 (anaphase promoting complex subunit 11)
- ARRDC4 (arrestin domain containing 4)
- FZR1 (fizzy and cell division cycle 20 related 1)
- ANAPC1 (anaphase promoting complex subunit 1)
- TOPORS (TOP1 binding arginine/serine rich protein, E3 ubiquitin ligase)
- PSMB9 (proteasome 20S subunit beta 9)
- ANAPC5 (anaphase promoting complex subunit 5)
- CDC14B (cell division cycle 14B)
- ANAPC4 (anaphase promoting complex subunit 4)
- PSME3 (proteasome activator subunit 3)
- PTEN (phosphatase and tensin homolog)
- PSMD6 (proteasome 26S subunit, non-ATPase 6)
- UBB (ubiquitin B)
- CDC26 (cell division cycle 26)
- PSME4 (proteasome activator subunit 4)
- PSMD2 (proteasome 26S subunit ubiquitin receptor, non-ATPase 2)
- FBXW7 (F-box and WD repeat domain containing 7)
- PSMB11 (proteasome subunit beta 11)
- RPS27A (ribosomal protein S27a)
- ANAPC7 (anaphase promoting complex subunit 7)
- PSMD13 (proteasome 26S subunit, non-ATPase 13)
- PSME1 (proteasome activator subunit 1)
- PSMD11 (proteasome 26S subunit, non-ATPase 11)
- PSMA1 (proteasome 20S subunit alpha 1)
- UBE2N (ubiquitin conjugating enzyme E2 N)
- UBA52 (ubiquitin A-52 residue ribosomal protein fusion product 1)
- PSMA5 (proteasome 20S subunit alpha 5)
- PSMB5 (proteasome 20S subunit beta 5)
- UBE2E1 (ubiquitin conjugating enzyme E2 E1)
- CDC27 (cell division cycle 27)
- CCNB1 (cyclin B1)
- PSMB3 (proteasome 20S subunit beta 3)
- PSMD4 (proteasome 26S subunit ubiquitin receptor, non-ATPase 4)
- PSMA6 (proteasome 20S subunit alpha 6)
- AXIN1 (axin 1)
- PSMC1 (proteasome 26S subunit, ATPase 1)
- PSMC6 (proteasome 26S subunit, ATPase 6)
- PSMD1 (proteasome 26S subunit, non-ATPase 1)
- TRIB3 (tribbles pseudokinase 3)
- PINK1 (PTEN induced kinase 1)
- PSMA2 (proteasome 20S subunit alpha 2)
- UBE2C (ubiquitin conjugating enzyme E2 C)
- PSMD10 (proteasome 26S subunit, non-ATPase 10)
- PSMC4 (proteasome 26S subunit, ATPase 4)
- PLK1 (polo like kinase 1)
- PSMB8 (proteasome 20S subunit beta 8)
- UBE2L3 (ubiquitin conjugating enzyme E2 L3)
- PSMD7 (proteasome 26S subunit, non-ATPase 7)
- CDC20 (cell division cycle 20)
- PSMA7 (proteasome 20S subunit alpha 7)
- CDC23 (cell division cycle 23)
- PSMA3 (proteasome 20S subunit alpha 3)
- STUB1 (STIP1 homology and U-box containing protein 1)
- PSME2 (proteasome activator subunit 2)
- SKP1 (S-phase kinase associated protein 1)
- PSMB4 (proteasome 20S subunit beta 4)
- PSMF1 (proteasome inhibitor subunit 1)
- CDC16 (cell division cycle 16)
- PSMD12 (proteasome 26S subunit, non-ATPase 12)
- PSMB10 (proteasome 20S subunit beta 10)
- PSMC3 (proteasome 26S subunit, ATPase 3)
- PSMB1 (proteasome 20S subunit beta 1)
- CDK1 (cyclin dependent kinase 1)
- PSMD9 (proteasome 26S subunit, non-ATPase 9)
- PSMC5 (proteasome 26S subunit, ATPase 5)
- PSMD14 (proteasome 26S subunit, non-ATPase 14)
- PIN1 (peptidylprolyl cis/trans isomerase, NIMA-interacting 1)
- PSMB2 (proteasome 20S subunit beta 2)

Gene list: positive regulation of ubiquitin-protein transferase activity
Any process that activates, maintains or increases the rate of ubiquitin transferase activity. (Gene Ontology, GO_0051443)
Link: http://amigo.geneontology.org/amigo/term/GO:0051443
